Gene set: Pneumonic Plague
Species: Homo sapiens
Database: Harmonizome dataset DisGeNET Gene-Disease Associations
Description: A plague that results_in infection located_in lung, which results from direct inhalation of the bacillus and has_symptom fever, has_symptom chills, has_symptom cough and has_symptom difficulty breathing. (Human Disease Ontology, DOID_10398)
Link: https://www.disgenet.org/browser/0/1/0/C0524688
Set type: disease
Association: gene-disease associations curated from genetic association studies
Measurement: genetic association by data aggregation from genome-wide association and other genetic association studies

Genes (8):
- CAMP (cathelicidin antimicrobial peptide)
- GSTK1 (glutathione S-transferase kappa 1)
- IL1A (interleukin 1 alpha)
- IL1B (interleukin 1 beta)
- MYD88 (MYD88 innate immune signal transduction adaptor)
- PLG (plasminogen)
- SLCO6A1 (solute carrier organic anion transporter family member 6A1)
- TNFRSF9 (TNF receptor superfamily member 9)
